# shox2

Organism: Homo sapiens
Source: Harmonizome dataset GeneRIF Biological Term Annotations
Set type: biological term
Association: gene-biological term associations from literature-supported statements describing functions of genes
Measurement: association by literature curation

short stature homeobox 2. This gene is a member of the homeobox family of genes that encode proteins containing a 60-amino acid residue motif that represents a DNA binding domain. Homeobox genes have been characterized extensively as transcriptional regulators involved in pattern formation in both invertebrate and vertebrate species. Several human genetic disorders are caused by aberrations in human homeobox genes. This locus represents a pseudoautosomal homeobox gene that is thought to be responsible for idiopathic short stature, and it is implicated in the short stature phenotype of Turner syndrome patients. This gene is considered to be a candidate gene for Cornelia de Lange syndrome. Alternative splicing results in multiple transcript variants. [provided by RefSeq, Jul 2009] (NCBI Entrez Gene Database, 6474)

Genes (7):
ACAN, BMP4, NPPB, PITX2, SEPTIN9, SHOX, SHOX2
